# abnormal cardiovascular system physiology

Organism: Mus musculus
Source: Mouse Genome Informatics, Mammalian Phenotype annotations of single-gene genotypes
Further genes annotated only to more specific terms: 1919

any functional anomaly of the heart or vascular tissue

Genes whose perturbation gives this phenotype (154):
- Aars1: Aars1<sti>/Aars1<tm1Slac> PMID:25422440
- Ace: Ace<tm8Keb>/Ace<tm8Keb> PMID:18158355
- Ace2: Ace2<tm1Pngr>/Y PMID:17499227
- Ackr3: Ackr3<tm1.1Twb>/Ackr3<tm1.1Twb> PMID:21246655
- Actn2: Actn2<em1Kage>/Actn2<+> PMID:36899856
- Adcy9: Adcy9<Gt(OST193739)Lex>/Adcy9<Gt(OST193739)Lex> PMID:28717248
- Adipoq: Adipoq<tm1Ish>/Adipoq<tm1Ish> PMID:15907819
- Adora2a: Adora2a<tm1Map>/Adora2a<tm1Map> PMID:9262401
- Adra1d: Adra1d<tm1Gzt>/Adra1d<tm1Gzt> PMID:11901185
- Adrb1: Adrb1<tm1Bkk>/Adrb1<tm1Bkk> PMID:8693001
- Agtr1a: Agtr1a<tm1Ecl>/Agtr1a<tm1Ecl> PMID:17607364
- Aifm1: Aifm1<Hq>/Aifm1<Hq> PMID:15933268; Aifm1<Hq>/Y PMID:15933268
- Anxa7: Anxa7<tm1Pll>/Anxa7<tm1Pll> PMID:10570150
- Arid2: Arid2<tm1a(EUCOMM)Wtsi>/Arid2<tm1a(EUCOMM)Wtsi> PMID:25299188
- Arrb1: Arrb1<tm1Jse>/Arrb1<tm1Jse> PMID:9400383
- Atp6ap2: Atp6ap2<em1Nira>/Y PMID:33890822
- Atpaf1: Atpaf1<em1Cya>/Atpaf1<em1Cya> PMID:34375736
- Cacna1g: Cacna1g<tm1Hssh>/Cacna1g<tm1Hssh> PMID:16690884
- Cacnb2: Cacnb2<tm1Rgg>/Cacnb2<tm1Rgg> PMID:11980879
- Ccr5: Ccr5<tm1Kuz>/Ccr5<tm1Kuz> PMID:24993099
- Cd36 (CD36 molecule): Cd36<tm1Mfe>/Cd36<tm1Mfe> PMID:12746501
- Cert1 (ceramide transporter 1): Cert1<Gt(RRF047)Byg>/Cert1<Gt(RRF047)Byg> PMID:19139267
- Cfp: Cfp<tm1Cmst>/Y PMID:22308431
- Ckmt2: Ckmt2<tm1Bew>/Ckmt2<tm1Bew> PMID:15639481
- Cnot3: Cnot3<tm1Pngr>/Cnot3<+> PMID:20371351
- Col15a1: Col15a1<tm1Pih>/Col15a1<tm1Pih> PMID:11158616
- Col1a1: Col1a1<Aga2>/Col1a1<+> PMID:22589248
- Col5a2: Col5a2<tm1.2Dgr>/Col5a2<+> PMID:25987251
- Commd9: Commd9<Gt(AQ0362)Wtsi>/Commd9<Gt(AQ0362)Wtsi> PMID:26553930
- Cox6a2: Cox6a2<tm1Djg>/Cox6a2<tm1Djg> PMID:11788423
- Csrp3: Csrp3<tm1Crni>/Csrp3<tm1Crni> PMID:11087268
- Ctsl: Ctsl<tm1Cptr>/Ctsl<tm1Cptr> PMID:11972068
- Cyp51: Cyp51<tm1.1Bfro>/Cyp51<tm1.1Bfro> PMID:21705796
- Dbnl: Dbnl<tm1Jwnd>/Dbnl<tm1Jwnd> PMID:16601697; Dbnl<tm1Jwnd>/Dbnl<+> PMID:16601697
- Ddah1: Ddah1<tm1Pval>/Ddah1<+> PMID:17273169
- Des: Des<tm1Cap>/Des<tm1Cap> PMID:14715896
- Dmd: Dmd<em1Wehi>/Y PMID:38602028
- Dnah5 (dynein, axonemal, heavy chain 5): Dnah5<b2b1134Clo>/Dnah5<b2b1134Clo>; Dnah5<b2b1154Clo>/Dnah5<b2b1154Clo>
- Dnm1l: Dnm1l<Py>/Dnm1l<+> PMID:20585624
- Elk3: Elk3<tm1Wlyk>/Elk3<tm1Wlyk> PMID:11566878
- Eln: Eln<tm1Dyl>/Eln<+> PMID:14597767; Eln<tm1Dyl>/Eln<+> PMID:22265892
- Emd: Emd<tm1.1Stw>/Y PMID:25274778
- Epas1 (endothelial PAS domain protein 1): Epas1<tm1Pec>/Epas1<+> PMID:12750401
- Epha3 (Eph receptor A3): Epha3<tm1Abn>/Epha3<tm1Abn> PMID:17046737
- F2r: F2r<tm2Cgh>/F2r<tm2Cgh> PMID:20152175
- Fas: Fas<lpr>/Fas<lpr> PMID:309911
- Fermt3: Fermt3<tm2.2Ref>/Fermt3<tm2.2Ref> PMID:23980064
- Fhl1: Fhl1<tm1Chen>/Y PMID:19033658
- Foxp2: Foxp2<tm2.2Woen>/Foxp2<+> PMID:19490899
- Foxp4: Foxp4<tm1Eem>/Foxp4<tm1Eem> PMID:15361625
- Fxyd1: Fxyd1<tm1Atck>/Fxyd1<tm1Atck> PMID:15563542
- Gata3: Gata3<tm1Jeng>/Gata3<tm1Jeng> PMID:10835639
- Gipc1: Gipc1<Gt(OST93079)Lex>/Gipc1<Gt(OST93079)Lex> PMID:16740480
- Gja1: Gja1<tm1Kdr>/Gja1<tm1Kdr> PMID:9109444; Gja1<tm7(Gja2)Kwi>/Gja1<tm7(Gja2)Kwi> PMID:17408477
- Gla: Gla<tm1Kul>/Y PMID:22574107
- Hadhb (hydroxyacyl-CoA dehydrogenase trifunctional multienzyme complex subunit beta): Hadhb<m1Ytc>/Hadhb<m1Ytc> PMID:17116638
- Hbegf: Hbegf<tm2Mek>/Hbegf<tm2Mek> PMID:14597776; Hbegf<tm4Mek>/Hbegf<tm4Mek> PMID:20530548; Hbegf<tm4Mek>/Hbegf<+> PMID:20530548; 2 more
- Hdac2: Hdac2<Gt(W035F03)Joe>/Hdac2<Gt(W035F03)Joe> PMID:17322895
- Hmox1: Hmox1<tm1Ysh>/Hmox1<+> PMID:11273999
- Hopx: Hopx<tm1Eno>/Hopx<tm1Eno> PMID:12297046
- hph1: hph1/hph1 PMID:15824199
- Hrh3: Hrh3<tm1Twl>/Hrh3<tm1Twl> PMID:12527809
- Hspb8: Hspb8<tm1.1Depr>/Hspb8<tm1.1Depr> PMID:21747053
- Htr2b: Htr2b<tm1Lum>/Htr2b<tm1Lum> PMID:12244304
- Ighm: Ighm<tm1Cgn>/Ighm<tm1Cgn> PMID:22308431
- Ighmbp2: Ighmbp2<nmd-2J>/Ighmbp2<nmd-2J> PMID:15069027
- Il6: Il6<tm1Kopf>/Il6<tm1Kopf> PMID:19234091
- Itgb1: Itgb1<tm1Son>/Itgb1<tm1Son> PMID:9553049
- Itgb8: Itgb8<tm1Lfr>/Itgb8<tm1Lfr> PMID:12050137
- Jph2: Jph2<tm1Hta>/Jph2<tm1Hta> PMID:10949023
- Kcna1: Kcna1<tm1Tem>/Kcna1<tm1Tem> PMID:20392939
- Kcne3: Kcne3<tm1Gwab>/Kcne3<tm1Gwab> PMID:24225147
- Kcne5: Kcne5<tm1Lex>/Y PMID:30289750
- Kcnh2: Kcnh2<tm1.1Hjd>/Kcnh2<tm1.1Hjd> PMID:18948620
- Kl: Kl<kl>/Kl<kl> PMID:15037532
- Klk1: Klk1<tm1Pmtn>/Klk1<tm1Pmtn> PMID:11226291
- Lamp2: Lamp2<tm1Psa>/Lamp2<tm1Psa> PMID:28526246
- Lep: Lep<ob>/Lep<ob> PMID:16246967
- Lepr (leptin receptor): Lepr<db>/Lepr<db> PMID:12540618
- Ltbp4: Ltbp4<Gt(E301B04)Wrst>/Ltbp4<Gt(E301B04)Wrst> PMID:25713297
- Med1: Med1<tm1Rgr>/Med1<tm1Rgr> PMID:10882104; Med1<tm1Jkr>/Med1<tm1Jkr> PMID:10747854
- Mir1a-1: Mir1a-1<tm1Dsr>/Mir1a-1<tm1Dsr> PMID:24252873
- Mir1a-2: Mir1a-2<tm1Dsr>/Mir1a-2<tm1Dsr> PMID:17397913
- Mir208a: Mir208a<tm1.1Eno>/Mir208a<tm1.1Eno> PMID:17379774
- Mir22: Mir22<tm1.1Arod>/Mir22<tm1.1Arod>
- Mlip: Mlip<tm1.1(cre)Dzw>/Mlip<tm1.1(cre)Dzw> PMID:26436652
- Mmp2: Mmp2<tm1Ito>/Mmp2<tm1Ito> PMID:12775562
- Mtm1: Mtm1<tm1Itl>/Y PMID:22068590
- Mus81: Mus81<tm1Esse>/Mus81<tm1Esse> PMID:17293478
- Myh6: Myh6<tm1Jse>/Myh6<+> PMID:16332958; Myh6<tm3.1Jse>/Myh6<+> PMID:20811150; Myh6<tm1.1Jpsc>/Myh6<tm2Jse> PMID:24829265
- Myoz2: Myoz2<tm1Eno>/Myoz2<tm1Eno> PMID:15543153
- Ncf1: Ncf1<tm1Shl>/Ncf1<tm1Shl> PMID:16843452
- Ndufs6 (NADH:ubiquinone oxidoreductase core subunit S6): Ndufs6<Gt(AR0138)Wtsi>/Ndufs6<Gt(AR0138)Wtsi> PMID:22474353
- Nfat5: Nfat5<tm1Skc>/Nfat5<tm1Skc> PMID:21765887
- Nfatc1: Nfatc1<tm1Glm>/Nfatc1<tm1Glm> PMID:9515964
- Nos1: Nos1<tm1Plh>/Nos1<+> PMID:15155789
- Nos2: Nos2<tm1Mrl>/Nos2<tm1Mrl> PMID:11369002
- Nos3: Nos3<tm1Unc>/Nos3<tm1Unc> PMID:15821017
- Notch2: Notch2<tm2Grid>/Notch2<tm2Grid> PMID:16397869; Notch2<tm3.1Grid>/Notch2<tm3.1Grid> PMID:16397869
- Nppa: Nppa<tm1Unc>/Nppa<tm1Unc> PMID:10100923
- Npy1r: Npy1r<tm1Tped>/Npy1r<tm1Tped> PMID:15652259
- Nrg1: Nrg1<tm1Cbm>/Nrg1<+> PMID:15833803
- Ntf3: Ntf3<tm1Jae>/Ntf3<+> PMID:11015591
- Oxt: Oxt<tm1Wsy>/Oxt<tm1Wsy> PMID:12531722
- Pdc: Pdc<tm1Luhe>/Pdc<tm1Luhe> PMID:19959875
- Pdcd1: Pdcd1<tm1Hon>/Pdcd1<tm1Hon> PMID:11209085
- Pdlim5: Pdlim5<tm1.1Chen>/Pdlim5<tm1.1Chen> PMID:20538684
- Pdlim7: Pdlim7<Gt(OST445990)Lex>/Pdlim7<Gt(OST445990)Lex> PMID:24278323
- Pkn1: Pkn1<tm1Ajmc>/Pkn1<tm1Ajmc> PMID:29045568
- Plin5: Plin5<tm1Macl>/Plin5<tm1Macl> PMID:27376234
- Pnpla2: Pnpla2<tm1Rze>/Pnpla2<tm1Rze> PMID:16675698
- Ppara: Ppara<tm1Gonz>/Ppara<tm1Gonz> PMID:10801788
- Ppp1r12b (protein phosphatase 1, regulatory subunit 12B): Ppp1r12b<em1(IMPC)J>/Ppp1r12b<em1(IMPC)J> PMID:36889588
- Prkcd: Prkcd<tm1Qxu>/Prkcd<tm1Qxu> PMID:11714742
- Prokr1: Prokr1<tm1.1Cagn>/Prokr1<tm1.1Cagn> PMID:18421008
- Ptgir: Ptgir<tm1Sna>/Ptgir<tm1Sna> PMID:11964481
- Ptpro: Ptpro<tm1Wig>/Ptpro<tm1Wig> PMID:11086029
- Raf1: Raf1<tm1.1Bgn>/Raf1<+> PMID:21339642
- Rangrf: Rangrf<tm1.1Tke>/Rangrf<tm1.1Tke> PMID:35533905
- Rasa1: Rasa1<tm1Wid>/Rasa1<tm1Wid> PMID:22949508
- Rdh10: Rdh10<tm1.1Ics>/Rdh10<tm1.1Ics> PMID:21930923; Rdh10<tm2Ics>/Rdh10<tm2Ics> PMID:21930923
- Rit1: Rit1<tm1.1Tumg>/Rit1<+> PMID:30898653
- Rnf4: Rnf4<Gt(ROSABetageo)1Gel>/Rnf4<Gt(ROSABetageo)1Gel> PMID:20696907
- Rock1: Rock1<tm1Leiw>/Rock1<tm1Leiw> PMID:16675849
- Rock2: Rock2<tm1Zpj>/Rock2<+> PMID:25910808
- Ryr2: Ryr2<tm2Hhv>/Ryr2<+> PMID:23152493; Ryr2<tm2.1Swch>/Ryr2<+> PMID:24441828; Ryr2<tm1.1Swch>/Ryr2<tm2.1Swch> PMID:24441828
- Scn1a: Scn1a<tm1.1Kzy>/Scn1a<+> PMID:24155976
- Scn5a: Scn5a<tm1Pec>/Scn5a<tm1Pec> PMID:11533705
- Sgcd: Sgcd<tm1Kcam>/Sgcd<tm1Kcam> PMID:10481911
- Shc1: Shc1<tm4Paw>/Shc1<tm4Paw> PMID:17626887
- Slc6a6: Slc6a6<tm1Jaz>/Slc6a6<tm1Jaz> PMID:18407290
- Slc8a1: Slc8a1<tm2Kdp>/Slc8a1<tm2Kdp> PMID:11861419; Slc8a1<tm1Sjc>/Slc8a1<tm1Sjc> PMID:11344090; Slc8a1<tm1Yin>/Slc8a1<tm1Yin> PMID:10967099; 2 more
- Smad6: Smad6<tm1Glvn>/Smad6<tm1Glvn> PMID:10655064
- Sod1 (superoxide dismutase 1, soluble): Sod1<tm1Dkd>/Sod1<tm1Dkd> PMID:10679476
- Sos1: Sos1<tm1.2Rak>/Sos1<tm1.2Rak> PMID:21041952; Sos1<tm1.2Rak>/Sos1<+> PMID:21041952
- Spp1: Spp1<tm1Rit>/Spp1<tm1Rit> PMID:15165989
- Srl: Srl<tm1Hta>/Srl<tm1Hta> PMID:15569689
- Stmp1: Stmp1<em1Eno>/Stmp1<em1Eno> PMID:35101990
- Tbx5: Tbx5<tm1.1Jse>/Tbx5<+> PMID:16870172; Tbx5<tm1Jse>/Tbx5<+> PMID:16870172
- Tbxa2r: Tbxa2r<tm1Cof>/Tbxa2r<tm1Cof> PMID:9835625
- Terc: Terc<tm1Rdp>/Terc<tm1Rdp> PMID:12505991
- Tgm2: Tgm2<tm1Gml>/Tgm2<tm1Gml> PMID:16528383
- Tnnc1: Tnnc1<tm1.1Jrpi>/Tnnc1<tm1.1Jrpi> PMID:26304555
- Tnni3: Tnni3<tm1Jww>/Tnni3<tm1Jww> PMID:9915769; Tnni3<tm1Jdp>/Tnni3<tm1Jdp> PMID:22086914
- Tnnt2: Tnnt2<tm2Mmto>/Tnnt2<tm2Mmto> PMID:17556660; Tnnt2<tm2Mmto>/Tnnt2<+> PMID:17556660; Tnnt2<tm2.1Feah>/Tnnt2<+> PMID:27936050
- Trp53: Trp53<tm1Tyj>/Trp53<tm1Tyj> PMID:17334357
- Uvrag: Uvrag<Tn(pb-Act-RFP)1.100107015-HRAZhu>/Uvrag<Tn(pb-Act-RFP)1.100107015-HRAZhu> PMID:24081163
- Vav3: Vav3<tm1Xrb>/Vav3<tm1Xrb> PMID:16767097
- Vcan: Vcan<tm2Hwat>/Vcan<tm2Hwat> PMID:22692047
- Vegfa (vascular endothelial growth factor A): Vegfa<tm1Pec>/Vegfa<tm1Pec> PMID:10229225
- Vegfb: Vegfb<tm1Gfk>/Vegfb<tm1Gfk> PMID:10666423
- Xirp1: Xirp1<tm1Dofr>/Xirp1<tm1Dofr> PMID:19843512
- Xirp2 (xin actin-binding repeat containing 2): Xirp2<tm1Jl>/Xirp2<tm1Jl> PMID:20360251
- Ywhaq: Ywhaq<Gt(RRR746)Byg>/Ywhaq<+> PMID:17145769

Identifier: MP:0001544
Synonyms: abnormal cardiovascular function; abnormal circulatory system physiology; circulatory system physiology abnormalities; heart/cardiovascular system: other functional anomalies; other abnormal cardiovascular system physiology
Parent terms: is a cardiovascular system phenotype
Child terms with annotated genes: abnormal systemic arterial blood pressure (277); abnormal response to cardiac infarction (96); heart inflammation (41); abnormal blood circulation (843); abnormal cardiac muscle contractility (299); abnormal impulse conducting system conduction (395); portal hypertension (2); abnormal pulmonary pressure (17); abnormal cardiac muscle cell glucose uptake (9); abnormal cardiac muscle relaxation (32); abnormal heartbeat (489); abnormal myocardial fiber physiology (92); abnormal response of heart to induced stress (110); cardiomyopathy (115); congestive heart failure (63); abnormal heart ventricle pressure (62); abnormal blood pressure regulation (11); abnormal fetal cardiomyocyte physiology (55); abnormal heart echocardiography feature (51); abnormal heart valve physiology (32); abnormal vasculature physiology (393); syncope (1)
